# negative regulation of opsin-mediated signaling pathway

Organism: Bos taurus
Source: Gene Ontology annotations
Aspect: biological process
Evidence codes: IDA direct assay; IEA electronic annotation

The process of restoring the photoreceptor cell to its unexcited state after termination of the stimulus (photon).

Genes annotated directly (4):
- GRK1 (G protein-coupled receptor kinase 1): involved in, IEA
- ARR3 (arrestin 3): involved in, IEA
- SAG (S-antigen visual arrestin): involved in, IDA PMID:9218446
- GRK7 (G protein-coupled receptor kinase 7): involved in, IEA

Identifier: GO:0016059
Parent terms: is a regulation of opsin-mediated signaling pathway; is a negative regulation of response to external stimulus; is a negative regulation of G protein-coupled receptor signaling pathway
Regulates: negatively regulates G protein-coupled opsin signaling pathway
